Compound: 5-cyclohexyl-1,3,4-oxadiazole-2-thiol
Species: Homo sapiens
Database: DSigDB
Evidence: PubChem bioassay activity

Targets (1):
- EHMT2 (euchromatic histone lysine methyltransferase 2): Potency 28.1838 uM
